# POLDIP2

Organism: Homo sapiens
Source: Harmonizome dataset Pathway Commons Protein-Protein Interactions
Set type: interacting protein
Association: protein-protein associations from low-throughput or high-throughput protein-protein interaction data
Measurement: association by data aggregation

polymerase (DNA-directed), delta interacting protein 2. This gene encodes a protein that interacts with the DNA polymerase delta p50 subunit, as well as with proliferating cell nuclear antigen. The encoded protein maybe play a role in the ability of the replication fork to bypass DNA lesions. Alternative splicing results in multiple transcript variants. [provided by RefSeq, Feb 2014] (NCBI Entrez Gene Database, 26073)

Genes (738):
AARS2, AASS, ABCB7, ABHD12, ACAD9, ACADVL, ACOT8, ACOT9, ACTB, ADRM1, AFG3L2, AGK, AGO1, AGO3, AIFM1, AKAP8L, ALAS1, ALDH18A1, ALDH1B1, ALDH1L2, ALDH2, ALG1, ALYREF, ANP32A, ANP32B,
AP1G1, AP2M1, APP, ARCN1, ARL8A, ARNT, ASCC2, ASPH, ATAD3A, ATAD3B, ATP1A1, ATP1B3, ATP2A2, ATP5F1A, ATP5F1B, ATP5F1C, ATP5F1D, ATP5MF, ATP5MG, ATP5MK, ATP5PB, ATP5PD, ATP5PF, ATP5PO, ATXN10,
ATXN2L, AUP1, AURKB, BAG2, BAX, BCAP31, BCLAF1, BSG, BYSL, BZW1, C1QBP, C3, CAD, CALM1, CANX, CAPZA1, CAPZB, CCDC124, CCDC47, CCDC85C, CCT2, CCT3, CCT4, CCT5, CCT6A,
CCT7, CDC42EP1, CDIPT, CEPT1, CFL1, CHCHD1, CHCHD2, CHCHD3, CHCHD6, CHD4, CHP1, CLN6, CLPB, CLPP, CLPX, CLTA, CMAS, COPA, COPB1, COPG2, COQ8A, COX17, COX4I1, COX5A, COX6C,
COXFA4, CPE, CPT2, CSE1L, CSNK2A1, CSNK2A2, CSNK2B, CUL3, CYB5B, CYB5R3, DAD1, DAP3, DARS1, DBT, DCAF1, DDA1, DDB1, DDOST, DDX1, DDX21, DDX28, DDX3X, DDX5, DDX6, DHCR7,
DHRS7, DHRS7B, DHX30, DHX57, DLD, DNAJA1, DNAJA2, DNAJA3, DNAJA4, DNAJB1, DNAJB11, DNAJC11, DNAJC7, DPM1, DYNLL1, ECH1, ECI1, ECPAS, EEF1A1, EEF1A1P5, EEF1A2, EEF1B2, EEF1G, EEF2, EIF2S1,
EIF3A, EIF3B, EIF3CL, EIF3E, EIF3F, EIF3H, EIF3I, EIF3M, EIF4A1, EIF4EBP3, ELOB, ELOC, EMD, EPHX1, EPRS1, ERAL1, ERH, ERLIN2, ERP44, ESYT2, ETFA, EWSR1, FAF1, FAF2, FAM151B,
FAM162A, FAM186B, FANCD2, FANCI, FAR1, FARS2, FASTKD1, FASTKD2, FKBP8, FLAD1, FNTA, FOXK1, FOXK2, GADD45GIP1, GANAB, GATAD2A, GCDH, GCN1, GID8, GIGYF1, GLDC, GLUD1, GNB3, GPC4, GRPEL1,
GRSF1, GTF2I, GTF3C1, GTF3C3, GTF3C5, GTF3C6, GTPBP10, H1-2, H1-3, H2AJ, H2BC15, H2BC21, H4C6, HACD3, HADHA, HADHB, HARS2, HAX1, HBA2, HDAC6, HDHD5, HEATR1, HIGD1A, HK1, HM13,
HNRNPA1, HNRNPA2B1, HNRNPAB, HNRNPC, HNRNPD, HNRNPDL, HNRNPF, HNRNPH1, HNRNPK, HNRNPM, HNRNPU, HSD17B10, HSD17B12, HSP90AA1, HSP90AB1, HSPA1B, HSPA4, HSPA4L, HSPA5, HSPA6, HSPA8, HSPA9, HSPBP1, HSPD1, HSPH1,
HUWE1, HYOU1, IARS1, IFIH1, IGF2BP2, IMMT, IMPDH2, IPO7, IRAK1, IRS4, ISCA1, ITCH, KARS1, KDELR2, KDM1A, KNDC1, KPNA2, KPNB1, KRTCAP2, LAGE3, LAMP1, LARS1, LETM1, LMAN1, LMAN2,
LONP1, LRPPRC, LYPLAL1, LZTR1, M6PR, MAD2L1, MAD2L2, MAGED1, MAGED2, MAIP1, MALSU1, MAMDC2, MARS1, MAT2A, MBD3, MCAT, MCCC2, MCU, ME2, METTL17, MGME1, MICOS13, MLF2, MLLT11, MMAB,
MMS19, MMUT, MOV10, MRM1, MRM3, MRPL1, MRPL10, MRPL11, MRPL12, MRPL13, MRPL14, MRPL15, MRPL16, MRPL17, MRPL18, MRPL19, MRPL2, MRPL20, MRPL21, MRPL22, MRPL24, MRPL27, MRPL28, MRPL3, MRPL32,
MRPL37, MRPL39, MRPL4, MRPL40, MRPL41, MRPL43, MRPL44, MRPL46, MRPL47, MRPL48, MRPL49, MRPL50, MRPL51, MRPL54, MRPL55, MRPL58, MRPL9, MRPS10, MRPS11, MRPS14, MRPS15, MRPS16, MRPS17, MRPS18A, MRPS18B,
MRPS2, MRPS21, MRPS22, MRPS23, MRPS24, MRPS25, MRPS26, MRPS27, MRPS28, MRPS30, MRPS31, MRPS34, MRPS35, MRPS5, MRPS6, MRPS7, MRPS9, MRRF, MTA1, MTA2, MTG1, MTHFD2, MTIF2, MTPAP, MTRES1,
MYH10, MYL12A, NAP1L1, NASP, NDUFA13, NDUFA5, NDUFA8, NDUFA9, NDUFAF3, NDUFAF4, NDUFS1, NDUFS2, NDUFS3, NDUFS7, NDUFS8, NDUFV1, NEDD8, NGRN, NIPSNAP1, NME4, NOA1, NOMO3, NPM1, NQO2, NSUN4,
NUCLEOLIN, NUP205, NUP93, OAT, OBSL1, OSBPL8, OSGEP, OXA1L, PABPC1, PARP1, PARS2, PCBP1, PCBP2, PCCB, PCNA, PCYOX1, PDK3, PDPK1, PELO, PGAM5, PGGT1B, PGRMC1, PGRMC2, PHB1, PHB2,
PHGDH, PI4KA, PMPCA, PMPCB, PNKD, PNPT1, POLD2, POLN, POLR2C, POLR2H, POLRMT, PPP1CA, PPP1CB, PPP1CC, PPP2CA, PPP2CB, PPP2R1A, PPP2R1B, PPP2R5C, PPP2R5E, PPP6C, PPP6R3, PRDX1, PRDX3, PRDX4,
PRDX5, PRKDC, PRORP, PRPF19, PRPF8, PSMC2, PSMC5, PSMD2, PSMD3, PSMD6, PTCD1, PTCD3, PTRH2, PUS1, PUSL1, PYCR2, RAB10, RAB11A, RAB14, RAB1B, RAB21, RAB5C, RAB6A, RAB7A, RACK1,
RAD23A, RANBP1, RANBP9, RARS1, RARS2, RBBP4, RBBP7, RBFA, RCC1L, RCN2, REV1, RFC3, RFT1, RHBDD2, RPL10, RPL10A, RPL11, RPL12, RPL13, RPL14, RPL15, RPL17, RPL18, RPL18A, RPL19,
RPL21, RPL22, RPL23, RPL23A, RPL24, RPL26, RPL27, RPL27A, RPL28, RPL29, RPL3, RPL30, RPL31, RPL32, RPL35, RPL36, RPL4, RPL5, RPL6, RPL7, RPL8, RPLP0, RPLP1, RPLP2, RPN1,
RPN2, RPS11, RPS12, RPS13, RPS14, RPS15A, RPS16, RPS18, RPS19, RPS2, RPS20, RPS23, RPS25, RPS26, RPS27, RPS27L, RPS28, RPS3, RPS3A, RPS4X, RPS5, RPS6, RPS7, RPS8, RPS9,
RPSA, RPUSD3, RPUSD4, RTCB, RTRAF, RUVBL1, RUVBL2, S100A11, S100A8, SACM1L, SARS2, SART3, SCAMP3, SCO2, SDF2L1, SDF4, SDHA, SEC22B, SEC61A1, SEC61B, SELENBP1, SERBP1, SET, SF3B3, SFXN1,
SHMT2, SKIC3, SKIC8, SKP1, SLC16A1, SLC1A5, SLC25A1, SLC25A10, SLC25A11, SLC25A12, SLC25A13, SLC25A18, SLC25A19, SLC25A21, SLC25A22, SLC25A3, SLC25A33, SLC25A4, SLC25A5, SLC25A6, SLC2A1, SLC37A4, SLC39A7, SLC3A2, SLC7A5,
SLIRP, SMAD6, SMC3, SMC4, SMURF2, SNRNP200, SNRNP70, SNRPD1, SNRPF, SPTLC1, SRPRB, SRSF2, SSBP1, SSR1, SSR3, SSR4, ST13, STAT1, STAT2, STAT3, STIP1, STOML2, STT3A, STUB1, SUCLA2,
SUPT4H1, SUPV3L1, SV2A, SYNGR1, SYNJ2BP, TAB1, TAGLN2, TARS2, TCEAL1, TCP1, TECR, TEFM, TFAM, TFB1M, TFRC, THNSL1, THOC2, THRAP3, TICAM2, TIMM10, TIMM13, TIMM21, TIMM23, TIMM50, TIMMDC1,
TM9SF2, TMED1, TMED10, TMED2, TMED7, TMED9, TMEM109, TMEM205, TMEM33, TMLHE, TMPO, TMX1, TNPO2, TNPO3, TNRC6B, TNS2, TOMM22, TOMM70, TOP1, TP53, TRAFD1, TRAP1, TRIM11, TRIM28, TRMT10C,
TRUB2, TSC22D1, TSLIG3A, TSR1, TTC1, TUBA1A, TUBA1B, TUBA1C, TUBB, TUBB2A, TUBB2B, TUBB3, TUBB4A, TUBB4B, TUBB6, TUFM, TWNK, TXN, UBA52, UBB, UBC, UBE2C, UBE2O, UBE2S, UBR4,
UBR5, UFL1, UQCRC1, UQCRC2, UQCRFS1, USP11, USP34, USP7, USP9X, VAMP3, VAPA, VARS2, VAT1, VCP, VDAC1, VDAC2, VDAC3, VIM, WDR5, WDR6, WWP1, WWP2, XPO1, XPO5, XPOT,
XRCC5, XRCC6, YARS2, YBEY, YBX1, YBX3, YME1L1, YWHAB, YWHAE, YWHAZ, ZMPSTE24, ZNG1F, ZRANB2

Link: http://www.ncbi.nlm.nih.gov/gene/26073
